Organism: Homo sapiens
Source: miEAA, NPInter mature

microRNAs (16):
- hsa-miR-100-3p
- hsa-miR-10a-3p
- hsa-miR-10b-3p
- hsa-miR-1208
- hsa-miR-129-2-3p
- hsa-miR-181c-3p
- hsa-miR-193b-3p
- hsa-miR-199a-5p
- hsa-miR-199b-5p
- hsa-miR-302c-3p
- hsa-miR-3184-3p
- hsa-miR-423-5p
- hsa-miR-4307
- hsa-miR-452-3p
- hsa-miR-486-3p
- hsa-miR-582-3p

microRNA set: HNF4G
